peptide transport (GO:0015833)
Caenorhabditis elegans, WormEnrichr library GO Biological Process GeneRIF Predicted zscore

Set type: genes predicted for the term from their co-expression with genes already linked to it

Genes (200):
C26D10.6, nep-21, lgc-39, fmil-1, sipa-1, camt-1, qui-1, ida-1, gbb-1, pdfr-1, dgk-1, cpna-5, unc-16, klc-2, T13H5.1, sad-1, gpa-7, tmc-1, unc-64, kin-36, nep-26, W03G11.4, mig-39, dmsr-1, T28D6.4,
sem-4, tom-1, ckr-2, mrp-1, atgp-1, max-1, plx-2, aat-5, H11E01.3, lim-9, bam-2, ilcr-1, nfki-1, aex-3, lev-10, tax-6, ccb-1, unc-9, unc-49, unc-82, unc-18, jip-1, zoo-1, nlg-1, rhgf-1,
F32B5.7, dep-1, Y54G2A.26, ZC190.4, syg-1, rgs-6, toe-4, slo-1, acy-3, egl-44, gid-2, zfh-2, lin-2, sup-37, nep-11, pde-1, ZK265.7, lin-17, ZK287.1, unc-83, bug-1, unc-70, T23F2.2, mfsd-6, toca-1,
unc-10, sma-9, H10E21.5, F33G12.6, apa-2, ctbp-1, M02E1.1, seb-3, hlh-30, trk-1, jph-1, rbf-1, tmem-184, jnk-1, unc-14, nhr-3, lec-3, ceh-18, shn-1, hlb-1, lin-14, ndrr-2, gpb-1, hda-4, ptp-3,
C34F6.10, C29H12.6, rpy-1, gfrl-1, egl-10, madd-2, twk-2, marc-5, pde-4, daf-5, dnbp-1, F54E4.3, B0198.3, unc-44, nlr-1, soc-2, K05F1.6, dop-5, pde-3, exc-5, mpz-1, F10E7.9, M03C11.1, cdh-1, C02B10.3,
deb-1, unc-41, Y64G10A.7, pry-1, kin-29, cdka-1, egl-2, klp-4, F21D12.3, ncx-4, egl-8, nhr-1, lin-59, K09F5.6, inx-1, unc-7, gpcp-1, spv-1, pef-1, dgk-3, cfi-1, kcc-2, fln-2, kin-2, F28E10.1,
unc-2, lad-2, mgl-2, vhp-1, exc-7, cest-19, ptl-1, dyc-1, rig-3, syd-1, kin-1, egl-19, abts-3, cdk-14, ptp-1, unc-1, unc-13, F28C1.3, F43B10.1, ncs-2, miz-1, DH11.5, plc-1, zag-1, unc-36,
tpa-1, C11E4.6, C03H5.6, unc-43, unc-53, lron-3, unc-80, unc-103, hif-1, dyn-1, pitp-1, T12A7.2, unc-79, clip-1, olrn-1, feh-1, Y43F8C.3, nrx-1, jac-1, unc-73, saeg-1, dmsr-8, rpm-1, frm-3, frm-8
